Organism: Sus scrofa
Source: Gene Ontology annotations
Aspect: biological process
Evidence codes: IEA electronic annotation

Genes annotated directly (1):
- RAMP1 (receptor activity modifying protein 1): involved in, IEA

Further genes annotated to more specific terms (6):
- CTNNB1 (catenin beta 1)
- RECK (reversion inducing cysteine rich protein with kazal motifs)
- ABCA2 (ATP binding cassette subfamily A member 2)
- PXYLP1 (2-phosphoxylose phosphatase 1)
- TCF7L2 (transcription factor 7 like 2)
- SOAT1 (sterol O-acyltransferase 1)

GO term: positive regulation of glycoprotein biosynthetic process
Any process that increases the rate, frequency, or extent of the chemical reactions and pathways resulting in the formation of a glycoprotein, a protein that contains covalently bound glycose (i.e. monosaccharide) residues; the glycose occurs most commonly as oligosaccharide or fairly small polysaccharide but occasionally as monosaccharide.
Identifier: GO:0010560
Parent terms: is a positive regulation of macromolecule biosynthetic process; is a regulation of glycoprotein biosynthetic process; is a positive regulation of glycoprotein metabolic process
Regulates: positively regulates glycoprotein biosynthetic process
Child terms with annotated genes: positive regulation of amyloid precursor protein biosynthetic process (3); positive regulation of proteoglycan biosynthetic process (3); positive regulation of protein O-linked glycosylation (3)
